# nuclear mRNA surveillance of mRNA 3'-end processing

Organism: Drosophila melanogaster
Source: Gene Ontology annotations
Aspect: biological process
Evidence codes: IBA biological aspect of ancestor

The set of processes involved in identifying and degrading mRNAs with incorrectly formed 3'-ends within the nucleus.

Genes annotated directly (2):
- Dis3 (Dis3): involved in, IBA
- Zcchc7 (Zinc finger CCHC-type containing 7): involved in, IBA

Identifier: GO:0071031
Synonyms: nuclear mRNA catabolic process of mRNA with aberrant 3'-ends; nuclear mRNA quality control of mRNAs with aberrant 3'-ends
Parent terms: is a nuclear mRNA surveillance
